Gene list: sphingosine N-acyltransferase activity
Species: Homo sapiens
Database: Harmonizome dataset GO Molecular Function Annotations 2023
Description: Catalysis of the reaction: acyl-CoA + sphingosine = CoA + N-acylsphingosine. (Gene Ontology, GO_0050291)
Link: http://amigo.geneontology.org/amigo/term/GO:0050291
Set type: molecular function
Association: gene-molecular function associations from curated gene annotations
Measurement: association by literature curation

Genes (7):
- CERS2 (ceramide synthase 2)
- CERS3 (ceramide synthase 3)
- CERS4 (ceramide synthase 4)
- CERS5 (ceramide synthase 5)
- CERS6 (ceramide synthase 6)
- GDF1 (growth differentiation factor 1)
- TLCD3B (TLC domain containing 3B)
